Set: BIOCARTA_THELPER_PATHWAY
Species: Mus musculus
Database: MSigDB 2026.2.Mm, BioCarta pathways
Description: T Helper Cell Surface Molecules. T helper cells play an essential role coordinating the activities of other parts of the immune system, including B cells, cytotoxic T cells, macrophages and other cells. The crucial nature of helper T cells in the normal immune response is demonstrated by the severe immune deficiency associated with the HIV-induced helper T cell depletion. To communicate with other cells, helper T cells express a range of cell surface molecules, a few of which are illustrated in this figure. Like all T cells, helper T cells express T cell receptors complexed with the CD3 proteins that are responsible for the recognition and response of the cell to specific antigens. CD4 is commonly used as a marker for helper T cells, in contrast to cytotoxic T cells, which express CD8. CD4 is used by HIV to gain cell entry, as well as the CCR5 chemokine receptor. Thy1 provides a more general cell surface antigen used to identify both T helper and cytotoxic T cells. CD28 provides a costimulatory signal in association with the activation of the T cell receptor complex by an antigen presenting cell that is required for the T cell to become activated. Adhesion molecules on the surface of T cells assist in their interaction with other cells. LFA-1 binds to its ligand ICAM-1 in a variety of cells and T cells themselves also express ICAM-1. The CD45 protein tyrosine phosphatase dephosphorylates factors in the pathways involved in B cells and T cells activation. Although CD45 is required for T cell receptor activation, exclusion of CD45 from the local membrane region near the T cell receptor appears important for efficient T cell activation. Helper T cells can be subdivided further into Th1 and Th2 cells, distinguished by their response to different antigens, differing cytokine expression and expression of different chemokine receptors CD2 is required for efficient helper T cell maturation and stimulates their differentiation, but does not select for a specific increase in Th1 or Th2 populations of cells.

Members (12):
Cd3g Cd3d Itgal Thy1 Cd4 Itgb2 Cd2 Cd28 Icam1 Ptprc Cd3e Cd247
